Organism: Homo sapiens
Source: Harmonizome dataset Klijn et al., Nat. Biotechnol., 2015 Cell Line Gene CNV Profiles
Set type: cell line
Association: gene-cell line associations by copy number variation of gene across cell lines
Measurement: copy number variation by microarray

High copy number (1641):
TFAP4, SPRR3, CDIP1, UBALD1, SEC14L5, DNAAF8, NMRAL1, CORO7-PAM16, MGRN1, SMIM22, HMOX2, LOC100507501, PPL, DNAJA3, CORO7, ROGDI, NUDT16L1, GLIS2, PAM16, ANKS3, GLYR1, ZNF500, SRL, VASN, C16orf96,
UBN1, SEPTIN12, ADCY9, SPRR1B, HYDIN, CHIA, IRX4, MIR4635, LOC100506858, SLC12A7, HAX1, AQP10, UBAP2L, ATP8B2, C16orf89, NAGPA, NAGPA-AS1, ALG1, INTS3, SPRR2F, HRNR, LTAP1, TPM3, MIR190B, CFAP141,
LCE5A, CRCT1, CCDST, FLG2, CRNN, RPTN, LOC100131107, S100A11, TCHHL1, TCHH, SNX27, NPR1, LOC728613, SDHAP3, MIR4277, LOC100129046, ZDHHC11, EEF2KMT, THEM4, PRR9, S100A10, LORICRIN, LELP1, SPRR2G, SPRR2C,
LCE2C, LCE2B, LCE2D, LCE4A, LCE2A, CHIAP2, LCE3D, LCE3E, LCE3A, LCE3B, LCE3C, SPRR2D, HENMT1, EEIG2, PLEKHO1, ANP32E, CA14, APH1A, C1orf54, PTGFR, CIART, VPS45, MRPS21, NBPF6, THEM5,
PMVK, DCST2, ZBTB7B, PBXIP1, CKS1B, PYGO2, LENEP, SHC1, MIR4258, FLAD1, BRD9, POGZ, NUP210L, ZDHHC11B, PRPF38B, SPRR2B, SPRR2E, SPRR2A, ADGRL2, ADGRL4, SLC6A19, EFNA1, SLC50A1, DPM3, PRPF3,
LOC286189, LOC100505718, S100A7, LOC100129138, RNPC3, DCST1, TRIP13, IFI44, LOC100505666, MIR5698, GATAD2B, RPRD2, VAV3-AS1, SLC25A24, ADAM15, NBPF4, LOC400768, EIF5, COL11A1, FNDC7, STXBP3, UBE2Q1, CHRNB2, S100A6, S100A1,
S100A16, S100A13, S100A14, S100A5, S100A4, S100A3, S100A2, TDRD10, S100A7A, S100A8, S100A7P3, S100A12, GPR88, EFNA3, EFNA4, NKD2, FLJ42627, CHTOP, SPRR4, PGLYRP4, LOC100506766, CLCC1, ADAR, GPSM2, SPATA42,
WDR47, ILF2, SNAPIN, LOC100506688, LINC01349, VAV3, S100A9, TPPP, ERVK13-1, GOLPH3L, HORMAD1, PHTF1, LINGO4, RORC, VCAM1, RIIAD1, SHE, RAD51, MSC, LPCAT1, TDRKH, MRPL9, AMY2B, IL6R, SMCP,
IVL, C2CD4D, CTSS, TUFT1, PGLYRP3, NDUFS6, MRPL36, RAD51-AS1, KRTCAP2, CEP72, LOC100132111, FCGR1CP, LOC388692, LOC645262, LOC100293748, PPIAL4C, LINC00869, FAM231D, LOC642441, LCE6A, H2BC21, H2AC21, H2AC20, SV2A, BOLA1,
H2BC20P, H3C15, H4C15, H2AC19, MTMR11, SF3B4, TRPA1, FNBP1L, RMDN3, GCHFR, C15orf62, BCAR3, KCNN3, DPH5, SLC30A7, EXTL2, CELF3, XKR9, LOC100132891, LACTB2, ACTG1P4, DNAJC17, CTSK, ARNT, DDX11-AS1,
KATNIP, CDIPT, OTUD7B, KCND3, MVP, RBFOX1, PEX2, OLFM3, GTF3C1, ZFYVE19, FLG, MAGI3, H2BC18, H3C13, H3C14, H4C14, FCGR1A, H2AC18, ZNF423, ST6GALNAC6, DNAJA1P5, RNVU1-18, LINC01511, CLPTM1L, BCL2L15,
CASZ1, CGN, MIR554, LOC606724, SMG1P2, SLX1B, LOC388242, BOLA2, SULT1A4, SLX1B-SULT1A4, NPIPB11, PPIAL4E, PPIAL4F, FLJ37786, SNX29P2, LOC645166, PAGR1, KIF22, MAZ, PRRT2, ZG16, C16orf54, RSBN1, NBPF15, MIR4457,
CIITA, SLC6A3, PPIAL4D, DDX11, QPRT, A4GALT, MATR3, SETDB1, METTL22, CDC42SE1, MIR219A2, MIR219B, URM1, MLLT11, LOC343052, NOD2, SLC27A3, CHMP4C, TRIQK, CD19, ATP2A1, RABEP2, NFATC2IP, MIR4517, TVP23A,
SPNS1, TERT, MIR2861, MIR3960, MIR5681A, MIR5681B, CDK9, AP4B1-AS1, MAPKAPK5-AS1, PTPN22, SNHG4, ATP5MGL, ADAM3A, PIP5K1A, TMOD4, TIPE2, SCNM1, TNFAIP8L2-SCNM1, LYSMD1, VPS72, PSMB4, RFX5, LOC100507670, ZNF687, PI4KB,
RRN3P2, PSMD4, SELENBP1, CPPED1, LAT, IQCK, SH2D3C, LCE1A, SNORA74A, LCE1B, FLJ13224, SINHCAF, GPRC5B, ENG, XYLT1, ANKS1B, MAPKAPK5, IL21R-AS1, KNOP1, NUBP1, CBLN1, EIF3CL, NPIPB6, IL27, APOBR,
SGF29, SULT1A2, NUPR1, IL21R, FAM27E5, CLN3, SPN, SLC7A5P1, ANXA9, AK1, MIR4672, BCAR4, FLJ46284, RSL1D1, C1orf56, MINDY1, PRUNE1, BNIPL, TOR2A, PTPN11, GSG1L, CYLD, NBPF14, SNX20, NKD1,
C16orf78, LITAF, HECTD4, GSPT1, ODF2, UBE2MP1, SULT1A1, KPRP, SLC27A4, XPO6, KCNB2, LCE1F, LCE1D, LCE1E, LCE1C, TRAFD1, SH2B1, C8orf34, NAA25, TUFM, MIR4721, TEKT5, ATXN2L, LOC100289092, FPGS,
MIR4718, SNX16, HS3ST4, KPLCE, ADAM1A, TMEM116, MIR3657, ERP29, SLC6A18, TXNDC11, SNN, PPP1R14D, CERCAM, GRIN2A, VPS35L, HAPSTR1, CERS2, CFAP157, PTRH1, TNFRSF17, TTC16, SEMA6C, GABPB2, ABCC1, SALL1,
CLEC16A, SOD1P2, NPIPB8, NPIPB9, EIF3C, HJV, POLR3GL, TXNIP, PEX11B, RBM8A, ANKRD34A, GNRHR2, LIX1L, ITGA10, SCNN1B, RPL6, ANKRD35, USP31, ABAT, ZKSCAN2, AQP8, TCIM, LOC100505564, DEXI, CDR2,
POLR3E, LOC100505948, ZC3H7A, LOC730183, FBRS, PRR14, UQCRC2, MGC34800, PIAS3, NUDT17, CIZ1, DNAH3, IDO2, LOC100509445, COQ4, TRUB2, SWI5, ABCC6, CHAC1, GOLGA2, SBK1, EEF2K, DLL4, NOMO1, GLE1,
OVOS2P, COG7, GGA2, DCTN5, UBFD1, PLK1, PALB2, EARS2, NDUFAB1, ERN2, IRX5, CRNDE, LYRM1, LOC100287015, SETD1A, DNM1, HSD3B7, DCUN1D3, RHOV, PRKCB, GDAP1, SRCAP, TMEM67, BMERB1, FLJ32790,
RBM12B, SCNN1G, PLEKHG7, CIBAR1, FP6628, LCN2, BBLN, VWA3A, RBM12B-AS1, RRN3P3, NPIPB4, BCL9, ACP6, SMG1P1, NPIPB5, HS3ST2, OTOAP1, LOC400499, RFX4, MARF1, USP7, GDE1, ACSM3, ABCC6P2, NPIPA2,
NPIPA3, LOC100652777, PLA2G10, PHKG2, CFAP119, MOSMO, SHISA9, LOC100862671, RNF40, ZNF629, CORO1A, SNORA30, TMC5, GJA5, MIR199B, MIR3154, CTF1, FBXL19-AS1, MIR762, FBXL19, BCL7C, PDZD9, IRX6, LOC81691, ERI2,
RPS27, STX4, LOC647086, RRN3, LOC100288162, MIR3179-3, MIR3180-3, NOMO2, ABCC6P1, CCP110, MIR3179-1, MIR3180-1, NPIPA1, MIR3670-1, MIR3670-2, MMP2, POLR3C, ZNF785, ZNF689, ZNF764, MIR1972-2, MIR1972-1, CARHSP1, PMM2, ZNF747,
RRN3P1, PDILT, KERA, LUM, EPYC, DCN, PDXDC1, UMOD, GP2, SPINT1, IL4R, ZNF768, LOC100505978, SLX1A-SULT1A3, SLX1A, LOC613037, LOC613038, SULT1A3, BOLA2B, TMEM186, PREX2, MGAT4C, ORAI3, SMG1P5, VPS18,
LINC00615, CCER1, BFAR, PRSS53, ANKRD26P1, CHP2, MIR4519, IDO1, ZNF646, ITGAL, VKORC1, TAFA2, STX1B, TENT4B, GJA8, HEATR3, MYH11, NDE1, IRX2, POC1B, CNEP1R1, WDR37, RNF115, EEA1, TMC7,
MIR484, MIR4303, METTL25, MIR4495, KANSL2, SNORA2A, MIR1291, SNORA2C, SNORA2B, CCNT1, SNX29P1, MIR3680-1, SMG1P3, MIR3680-2, LOC100190986, NPIPB3, SLC7A5P2, IGSF6, METTL9, MARK3, LINC02911, LINC00919, RNVU1-7, NBPF11, LOC100132057,
LINC01138, SLC26A7, FLJ21408, NSMCE1, PMCH, TMEM114, PARPBP, LOC100288619, BTG1, GTPBP4, CCDC59, EMP2, MED13L, NUP37, ACSM2A, LINC01619, SNX29, ITPRIPL2, MIR548W, TNP2, SOCS1, ZNF688, ACSM5, LINC00922, ARMC5,
NTAN1, MIR4661, CAMK1D, TGFB1I1, N4BP1, PRM3, PRM2, LALBA, SLC5A2, PARN, ATP2B1-AS1, MIR3180-4, LYLDT1, ATP2B1, OTOA, OR8S1, MIR5087, PLA2G15, ESRP2, MPV17L, DUSP6, GPHRA, NPIPA5, LDAF1, PDZK1,
CD160, OSBPL8, HNF4G, SLC7A6, LARP4B, ZNF668, THUMPD1, NEDD1, ADGRG5, ZNF843, ADARB2, SLC7A6OS, PRMT7, NOMO3, LOC399491, PKD1P1, MIR3179-2, MIR3180-2, COQ7, CCDC102A, ARL6IP1, SMG1, RPS15A, ZP2, COX6A2,
ITGAD, ANKS4B, FGD6, DIP2C, NR2C1, BBS10, GARIN6, ALX1, TLN2, LPCAT2, IRX3, CLLU1-AS1, STAB2, TRIM72, PYDC1, FUS, POC1B-GALNT4, GALNT4, PYCARD, IRX2-DT, CLLU1, CAPNS2, SYT1, LINC00624, GPHRB,
LOC284561, NBPF9, CDH11, ZC3H11D, DIP2C-AS1, MIR5699, CSRP2, PEBP1, MIR620, TAF3, WASHC3, PRPF18, PRM1, PYCARD-AS1, RNU6-36P, LCMT1, LCMT1-AS2, CHPT1, CACNG3, KRT7, CEP290, SYCP3, LRRC69, RIC8B, TMEM208,
BRD7, MRTFB, ZDHHC17, LOC100506928, MIR4518, SEPHS2, IDI2, DCTPP1, ZNF771, MIR1251, RMST, GNPTAB, MIR135A2, GLT8D2, ADCY7, CNGB1, HCFC2, OR6C3, CD2BP2, CCL17, ZNF48, RUSF1, CCL22, LOC100653086, LINC00485,
TMPRSS12, ZNF750, CX3CL1, PLEKHO2, LOC100507616, METAP2, GOLGA2P5, AHSP, RLIG1, COQ9, POLR2C, CIAPIN1, DOK4, LOC100505824, HYDIN2, NBPF12, C12orf42, ZFHX3, ANP32D, OR6C1, DPEP3, PRSS54, CFAP263, MIR1252, CES5A,
RBPMS2, SLC12A4, DPEP2, ABCA15P, UTP20, CASC16, IGF1, NDUFA12, TOX3, GLYCAM1, APAF1, PRSS36, LACRT, DCD, DDX28, AKNAD1, OR6C75, OR6C65, TBC1D10B, OR10P1, IKBIP, FBXL9P, DENND4B, SLC6A15, CRTC2,
PPP1R1A, KIFC3, KATNB1, TTC41P, SLC39A1, SNRPF, TDG, ZNF609, RASSF9, OR2AP1, TBX3, DRAM1, LOC728084, LOC732360, CRYM, PIF1, LOC286190, PDE4DIP, MARVELD3, LINC00200, BCKDK, PIP4P2, PRSS8, KAT8, SLC5A8,
NT5DC3, UBE2N, ITGAX, SHCBP1, NTS, NUDT4, VSIG10, BLTP3B, OTUD6B-AS1, DHTKD1, OTUD6B, SOCS2-AS1, SOCS2, MYBPC1, CCDC38, KDM8, LRRIQ1, SEPTIN1, MYL11, EXOSC6, IDI2-AS1, DDX19B, CSNK2A2, RMI2, LOC388282,
MIR548H2, ST3GAL2, MIR4481, ANKDD1A, C16orf82, C8orf88, CES1P1, MIR1272, NAV3, MRPL42, MIR548Q, LOC388210, ENY2, LOC283887, IDI1, NUDCD1, UQCC6, LCAT, TBCD, FHOD1, RXYLT1, AARS1, USP44, NFYB, CES1P2,
CDH8, PITRM1-AS1, FCSK, NFATC3, CEP20, SLC5A11, LOC728989, SPIC, COG4, DUS2, WASHC4, SLC41A2, GNAO1-AS1, ANO4, ITIH2, HSP90B1, MTERF2, CRY1, TMEM263, SMPD3, ALDH1L2, NOPCHAP1, CFAP20, LOC283856, PDE1B,
MGC15885, AVPR1A, LINC02167, MMP15, LOC100506083, DDX19A, GNAO1, TNRC6A, SIAH1, DRC7, CREB3L4, PITRM1, LOC727803, RAB13, JTB, NTN4, LONP2, LOC100507577, OR6C76, LOC283070, SMG1P7, USB1, MYF6, RNA5SP411, ADARB2-AS1,
LOC100653057, SPMIP8, MYF5, GPR139, OR6C70, ABCC12, CEP83-DT, CHRNB4, LOC100507534, CIAO2B, RRAD, CES3, CES2, ABCC11, LOC643339, CDH16, MIR3652, ZNF319, OR6C2, ARL1, WSB2, PHLPP2, SEMA7A, LINC02874, NAP1L1,
LINC00592, ARL2BP, RSPRY1, RNU6-23P, ELMO3, SFTA1P, ACSM1, CES1, PPFIA2, SLC6A2, ARHGAP17, ATF7IP2, SYT17, ADAM2, VPS35, SUSD6, TPPP3, ZDHHC1, ACSS3, ERCC4, CHST4, TAT, LOC100132529, ACSM2B, SFMBT2,
MIR140, H1-7, ZNF641, LOC145837, E2F7, FRMD4A, CHTF8, CLEC18C, FBH1, ZNF19, NUDT5, ZNF23, ANKRD16, COMMD3-BMI1, BMI1, COMMD3, TSPAN19, EDC4, NRN1L, LOC554206, KRT81, PHKB, PSKH1, PSMB10, THAP11,
CTRL, NUTF2, ITFG1, CTCF, SNORA70D, CENPT, TSNAXIP1, PLLP, ADGRG1, LOC100505923, SETD3, MIR190A, SEC61A2, SLC9A5, RORA, ADGRG3, RANBP10, GFOD2, LOC100130992, LOC100289455, LOC100499489, APOOP5, RFC5, CARMIL2, ACD,
ENKD1, PARD6A, C16orf86, MIR548AK, ATP5F1C, LOC100652897, TMTC2, KIN, LIN7A, MATCAP1, E2F4, MIR328, EXOC3L1, CES4A, MINAR1, MYLK3, NCKAP1L, ORC6, LOC100128979, AP1G1, HDIP1, CMTM3, CETP, OR6C68, VEZT,
MIR331, HSD11B2, NUAK1, ISLR2, CELF2, GOLGA6A, LOC732265, LOC283731, CHD1L, CA12, NTRK3-AS1, LRRC36, FTO, CMTM2, SLC16A7, NLRC5, PHAF1, USP15, LINC00700, TPM1, LOC100505942, AGRP, TK2, CKLF, CMTM1,
CKLF-CMTM1, ATP6V0D1, RIPOR1, NOL3, WWP2, ITGAM, LINC00710, PDIA3P1, GINS3, EBLN1, NDRG4, LOC440292, PSME3IP1, LOC100289511, MINDY3, YBX3P1, PGAM1P5, MIR3935, KCTD19, PLEKHG4, SRSF5, ADAM18, SH2D7, UTP4, CALB2,
SNORD111B, MIR617, CLEC19A, ZNF821, ATXN1L, PDXDC2P, NTRK3, GATA3-AS1, STRA6, ISLR, VPS4A, CCDC85C, SUV39H2, HSPA14, NUP93, ANXA2, PFKP, NETO2, PML, LOC646938, ADAMTS7, TRADD, HSF4, B3GNT9, FBXL8,
LOC729159, CLEC18A, GPT2, HAS3, SPG21, DLK1, MIR4480, TBC1D2B, GATA3, DNAJC1, FN3K, FN3KRP, CDNF, CA7, KCNC2, OTOGL, CMTR2, SPAG6, CBFB, LOC100507445, NAE1, TERB1, HERPUD1, PDP2, TRIP4,
USP3-AS1, FBXL22, CPNE2, APH1B, HERC1, BEND7, PHLDA1, LOC645752, MIR4697, MIR3685, IGSF9B, FMO5, SLC12A3, LINC00934, ZNF267, ICE2, CTSH, UBL7, UBL7-DT, SPTB, LACTB, RPS27L, CDC123, RAB8B, FOXB1,
LOC100129781, RSU1, HMG20A, CCDC177, NRXN3, LOC91450, MUCL1, LOC100130964, UBAP1L, CHRNA3, STOML1, MIR618, CKAP4, PAQR5, MEGF11, UPF2, MKRN9P, CORO2B, CIB2, SNTB2, SNORD111, KBTBD13, ITGA8, MLLT10, OR6C4,
ZFP90, PRKAB2, LOC100509764, KRT86, KRT83, ANP32A-IT1, MIR4312, HS2ST1, EWSAT1, ANP32A, DNAJA2, SELENOF, BEGAIN, GTSF1, PLEKHD1, ECHDC3, SETD6, WDR25, IDH3A, CLUHP3, CELF2-AS2, CMTM4, MIR4699, FTO-IT1, ERG28,
KRABD5, RNU6-19P, HACD3, INTS14, VRTN, SNORD71, HCCAT5, PDF, CCNK, COG8, IST1, RASL12, SLC51B, MIR495, MIR543, SLC25A47, PCLAF, MTFMT, BCL11B, PKD1L3, MIR1193, PIP4K2A, MIR494, SLC24A1, ARMC3,
LOC100287944, MIR1185-2, DPP8, USP3, LINC00701, LINC01140, DCLRE1C, MIR1197, MIR379, MIR411, MIR380, MIR323A, MIR758, MIR299, MIR329-2, MIR329-1, MIR376A2, MIR376A1, MIR376C, MIR376B, MIR300, MIR654, MIR1185-1, ITIH5, IL15RA,
MIR365A, MIR193B, GDI2, MIR4513, CSK, CYP1A2, MT1M, MT1E, LOC400511, DIS3L, RBBP6, MT1X, MT1L, MT1H, MT1F, MT1G, MT1A, MT1B, MT1IP, MT1DP, MT1JP, CCDC33, LOC100507377, ABCD4, CHRNA5,
PSMA4, HYKK, TARS2, DYNC1LI2, CCDC3, MEG3, LOC145694, FLVCR2, CIAO2A, MON2, RNU6-21P, LOC100506172, MIR138-2, NCAPD3, IREB2, ECM1, FALEC, DHX38, NOX5, MIR345, CYP11A1, PMFBP1, KIF23, RPLP1, PDPR,
TXNL4B, MIR4447, SPESP1, LOC729739, CLK3, ARID3B, HP, SLC38A7, AMFR, LMAN1L, DHODH, CDH3, PDCD7, RAB40B, CLPX, SLC25A29, WARS1, TTLL5, SF3B3, NOB1, PEAK1, JAM3, VPS13C, EML1, NIP7,
CUBN, DAPK2, ADCY5, BBS2, MIR544A, MIR889, MIR539, MIR381, MIR655, MIR487B, MIR487A, CPLX3, YY1, MIR382, TANGO6, ULK3, PODXL2, MCM2, MIR770, MTRNR2L1, ARHGDIA, ALYREF, ANAPC11, TPRA1, NPB,
RPTOR, STAM, PCYT2, SIRT7, PLEKHG3, MAFG, TMEM236, RPGRIP1L, LOC100293211, TLE3, KLF6, STARD5, HSP90AA1, MALRD1, OGFOD3, ATXN7L3B, BEAN1, EDC3, CILP, LOC399715, MIR4311, VPS26B, MORF4L1, SLC10A1, MIR5700,
TASOR2, ESRRB, FAM107B, VSX2, CSNK1G1, C2CD4A, HEXD-IT1, HEXD, CYBC1, LOC100506290, LOC399716, PRKCQ, ADAM6, FAM30A, TMED8, IL16, GLIPR1L2, RAB11A, CAPS2, CNOT1, CYP1A1, DEGS2, CHD9, WDR20, GOT2,
LINC00901, LINC00900, PPP1R27, GCGR, P4HB, SLC25A10, MCRIP1, MIR2392, MEG8, USP6NL, NQO1, MIR629, FLJ36000, TM6SF1, PTF1A, SYNDIG1L, LRIG2, BAIAP2-DT, SNX1, LINC00702, CCDC137, LINC00597, TRDMT1, MIR485, MIR134,
MIR668, MIR323B, NUDT21, OGFOD1, PPIB, HPR, SNX22, TXNRD1, MIR342, MIR151B, TMED6, PARP16, RNU5A-1, RNU5B-1, SNORA46, IL2RA, MT3, MIR4709, NPC2, ISCA2, MT4, EVL, TGFB3, SNORA50A, ACSBG1,
ABTB1, LOC729911, NEBL, MAFG-AS1, HACD1, SCAMP2, PROSER2-AS1, CDH5, IGDCC3, PYCR1, THYN1, ARHGEF28, GLIPR1L1, PROSER2, GLCE, RASGRF1, PRKCQ-AS1, LOC100288160, SNORD112, MIR337, MIR136, MIR665, MIR493, MIR433, MIR432,
MIR431, RTL1, MIR127, SH3GLB1, EVI5, JAG2, MT2A, MIR511, MRC1, BTBD8, GLMN, RPAP2, LOC100506358, MSRB2, LINC00920, SMAD3, MIR184, VIPAS39, CELF2-AS1, HDGFL3, RPP38, RPP38-DT, AHSA1, NOXRED1, SAMD15,
VASH1, CD276, ACBD7, CDH1, DPF3, TBC1D21, ARL5B, SCARNA14, TIPIN, MIR4525, DYNC1H1, GSTZ1, EID3, LOXL1, LOXL1-AS1, AKTIP, CEMIP, GFI1, MOK, IFT43, FOXK2, MRPS11, MRPL46, ACAD8, DET1,
NARF, GLB1L3, CCN1, LOC100128105, NARF-IT1, LRRC74A, PLXDC2, FAM219B, MPI, MRPL12, OTUD1, ANGEL1, PCED1B, ISM2, SLC39A12, C1orf146

Set: NCI-H1437
